Organism: Drosophila melanogaster
Source: FlyEnrichr library GO Biological Process 2018
Set type: genes annotated to a Gene Ontology biological process

Genes (12):
- CadN (Cadherin-N)
- chic (chickadee)
- Hr51 (Hormone receptor 51)
- Lar (Leukocyte-antigen-related-like)
- Liprin-alpha (Liprin-alpha)
- PlexA (Plexin A)
- Sema1a (Semaphorin 1a)
- Sema1b (Semaphorin 1b)
- Sema2a (Semaphorin 2a)
- Sema2b (Semaphorin 2b)
- Sema5c (Semaphorin 5c)
- tap (target of Poxn)

Gene list: regulation of axon extension involved in axon guidance (GO:0048841)
